basal part of cell (GO:0045178)
Homo sapiens, miEAA, GO Annotations indirect mature

microRNAs (150):
hsa-let-7a-2-3p, hsa-let-7a-5p, hsa-let-7b-5p, hsa-let-7c-5p, hsa-let-7d-5p, hsa-let-7e-5p, hsa-let-7f-5p, hsa-let-7g-3p, hsa-let-7g-5p, hsa-let-7i-5p, hsa-miR-101-3p, hsa-miR-10a-5p, hsa-miR-10b-5p, hsa-miR-1193, hsa-miR-122-5p, hsa-miR-1245b-3p, hsa-miR-1273h-5p, hsa-miR-1285-3p, hsa-miR-1307-3p, hsa-miR-149-3p, hsa-miR-1537-3p, hsa-miR-155-5p, hsa-miR-16-5p, hsa-miR-1827, hsa-miR-190a-3p,
hsa-miR-196a-3p, hsa-miR-1976, hsa-miR-19a-3p, hsa-miR-200a-3p, hsa-miR-200b-3p, hsa-miR-200c-3p, hsa-miR-200c-5p, hsa-miR-203b-3p, hsa-miR-21-5p, hsa-miR-210-3p, hsa-miR-218-5p, hsa-miR-223-5p, hsa-miR-2392, hsa-miR-24-3p, hsa-miR-297, hsa-miR-30a-5p, hsa-miR-30b-3p, hsa-miR-30c-1-3p, hsa-miR-30c-2-3p, hsa-miR-3122, hsa-miR-3177-5p, hsa-miR-3187-5p, hsa-miR-3190-5p, hsa-miR-335-5p, hsa-miR-339-5p,
hsa-miR-3614-5p, hsa-miR-3667-5p, hsa-miR-3682-3p, hsa-miR-3689a-3p, hsa-miR-3689b-3p, hsa-miR-3689c, hsa-miR-374b-5p, hsa-miR-378a-5p, hsa-miR-383-5p, hsa-miR-3913-5p, hsa-miR-3924, hsa-miR-3926, hsa-miR-3927-3p, hsa-miR-3929, hsa-miR-423-3p, hsa-miR-4252, hsa-miR-4421, hsa-miR-4451, hsa-miR-4458, hsa-miR-4478, hsa-miR-4500, hsa-miR-450a-1-3p, hsa-miR-4511, hsa-miR-451b, hsa-miR-4537,
hsa-miR-4649-3p, hsa-miR-4655-5p, hsa-miR-4696, hsa-miR-4699-3p, hsa-miR-4725-5p, hsa-miR-4728-5p, hsa-miR-4731-3p, hsa-miR-4736, hsa-miR-4789-5p, hsa-miR-4793-3p, hsa-miR-4797-5p, hsa-miR-4801, hsa-miR-484, hsa-miR-485-5p, hsa-miR-5011-5p, hsa-miR-508-5p, hsa-miR-511-3p, hsa-miR-5186, hsa-miR-5189-5p, hsa-miR-548c-3p, hsa-miR-548s, hsa-miR-550a-3p, hsa-miR-5584-3p, hsa-miR-5585-3p, hsa-miR-5586-3p,
hsa-miR-567, hsa-miR-5683, hsa-miR-5694, hsa-miR-5699-3p, hsa-miR-582-5p, hsa-miR-6083, hsa-miR-612, hsa-miR-640, hsa-miR-6499-3p, hsa-miR-6500-3p, hsa-miR-6501-3p, hsa-miR-6512-3p, hsa-miR-6513-5p, hsa-miR-655-5p, hsa-miR-661, hsa-miR-665, hsa-miR-6720-5p, hsa-miR-6771-3p, hsa-miR-6777-5p, hsa-miR-6779-5p, hsa-miR-6780a-5p, hsa-miR-6785-5p, hsa-miR-6788-5p, hsa-miR-6790-3p, hsa-miR-6799-5p,
hsa-miR-6808-5p, hsa-miR-6821-3p, hsa-miR-6825-5p, hsa-miR-6831-5p, hsa-miR-6843-3p, hsa-miR-6848-3p, hsa-miR-6849-3p, hsa-miR-6860, hsa-miR-6867-5p, hsa-miR-6878-3p, hsa-miR-6883-5p, hsa-miR-6884-5p, hsa-miR-6889-5p, hsa-miR-6893-5p, hsa-miR-7106-5p, hsa-miR-7160-5p, hsa-miR-759, hsa-miR-766-3p, hsa-miR-7703, hsa-miR-7977, hsa-miR-887-5p, hsa-miR-939-3p, hsa-miR-940, hsa-miR-95-5p, hsa-miR-98-5p
